Organism: Mus musculus
Source: Alliance of Genome Resources curated wild-type expression
Aspect: anatomical structure
Further genes annotated only to more specific terms: 1193

Genes expressed here (170):
- Traf6: (TS19, RT-PCR) PMID:18805969; (TS20, RT-PCR) PMID:18805969; 1 more
- Csf3: (TS19, RT-PCR) PMID:9811459
- Myb: (TS19, RT-PCR) PMID:9811459
- Ints15: (TS17, RNA in situ) PMID:34995116
- Itga2b: (TS15, immunohistochemistry) PMID:12871637
- Mapk1: (TS17, immunohistochemistry) PMID:28031476; (TS17, RT-PCR) PMID:28031476
- Htr1d: (TS17, RT-PCR) PMID:28031476
- Lrp5: (TS17, RT-PCR) PMID:18800919
- Fzd4: (TS17, RT-PCR) PMID:18800919
- Angpt2: (TS14, RT-PCR) PMID:9846489
- Osmr: (TS19, RNA in situ) PMID:12049776
- Tm9sf2: (TS20, RT-PCR) PMID:12433684; (TS18, RT-PCR) PMID:12433684
- Gli1: (TS17, RT-PCR) PMID:28031476
- Htr3b: (TS17, RT-PCR) PMID:28031476
- Thrap3: (TS16, RT-PCR) PMID:12433684; (TS18, RT-PCR) PMID:12433684
- Bcl2l1: (TS17, RT-PCR) PMID:20711984
- Angpt1: (TS14, RT-PCR) PMID:9846489
- Gata1: (TS19, RT-PCR) PMID:9811459; (TS14, RT-PCR) PMID:10529424; 4 more
- Htr7: (TS17, RT-PCR) PMID:28031476
- Akt1: (TS17, western) PMID:28031476
- Cd34: (TS18, RT-PCR) PMID:9058795; (TS17, immunohistochemistry) PMID:38580775; 3 more
- Fzd6: (TS17, RT-PCR) PMID:18800919
- Wnt4: (TS17, RT-PCR) PMID:18800919
- Il1a: (TS19, RT-PCR) PMID:18805969
- Ezh2: (TS17, RT-PCR) PMID:29342143
- Flt3: (TS19, RT-PCR) PMID:9811459
- Ctnnb1: (TS20, RT-PCR) PMID:12433684; (TS18, RT-PCR) PMID:12433684
- Kdr: (TS14, RT-PCR) PMID:10529424; (TS20, RT-PCR) PMID:10529424; 1 more
- Wnt5a: (TS18, RT-PCR) PMID:12433684; (TS17, RT-PCR) PMID:18800919; 2 more
- Wnt2 (WNT family member 2): (TS17, RT-PCR) PMID:18800919
- Nfe2: (TS19, RT-PCR) PMID:9811459
- Prdm6: (TS15, RNA in situ) PMID:17662997
- Tab2: (TS18, northern) PMID:12433684; (TS20, RT-PCR) PMID:18805969; 4 more
- Pisd: (TS17, RNA in situ) PMID:34995116
- Twsg1: (TS19, RNA in situ) PMID:12665593
- Lrp6: (TS17, RT-PCR) PMID:18800919
- Flt1: (TS19, RT-PCR) PMID:9811459
- Map3k7: (TS19, RT-PCR) PMID:18805969; (TS20, RT-PCR) PMID:18805969
- Spi1: (TS17, RT-PCR) PMID:18800919; (TS19, RT-PCR) PMID:9811459
- Havcr2: (TS18, RT-PCR) PMID:24316337
- Fev: (TS19, immunohistochemistry) PMID:28031476; (TS18, immunohistochemistry) PMID:28031476; 2 more
- Il18r1: (TS19, RT-PCR) PMID:18805969
- Aplnr: (TS17, RT-PCR) PMID:18200044
- Wnt7a: (TS17, RT-PCR) PMID:18800919
- Hbb-bh1: (TS20, RT-PCR) PMID:10529424; (TS17, RT-PCR) PMID:18800919; 2 more
- Gfi1: (TS17, RT-PCR) PMID:28031476
- Coro1a (coronin, actin binding protein 1A): (TS17, RNA in situ) PMID:34995116
- Hbb-y: (TS18, RT-PCR) PMID:12433684; (TS16, RT-PCR) PMID:12433684
- Adgrg1: (TS18, RNA in situ) PMID:25840412
- Htr2b (5-hydroxytryptamine (serotonin) receptor 2B): (TS17, RT-PCR) PMID:28031476
- Suz12: (TS17, RT-PCR) PMID:29342143
- Runx2: (TS19, RT-PCR) PMID:9811459
- Kmt2a: (TS19, RT-PCR) PMID:27396339; (TS20, RT-PCR) PMID:27396339
- Fzd2: (TS17, RT-PCR) PMID:18800919
- Jag1: (TS15, RT-PCR) PMID:14702043
- Foxo1: (TS17, western) PMID:28031476
- Ncam1: (TS21, immunohistochemistry) PMID:8792212
- Htr3a: (TS17, RT-PCR) PMID:28031476
- Tal1: (TS20, RT-PCR) PMID:10529424; (TS20, RNA in situ) PMID:10657125; 1 more
- Tnfrsf1a: (TS19, RT-PCR) PMID:18805969
- Fzd7: (TS17, RT-PCR) PMID:18800919
- Nr5a1: (TS17, RNA in situ) PMID:11287187
- T: (TS17, RT-PCR) PMID:18800919
- Ikzf1: (TS19, RT-PCR) PMID:9811459
- Tek: (TS17, immunohistochemistry) PMID:10029583
- Il18: (TS19, RT-PCR) PMID:18805969
- Tnfrsf1b: (TS19, RT-PCR) PMID:18805969
- Zfpl1 (zinc finger like protein 1): (TS17, RNA in situ) PMID:34995116
- Csf3r: (TS19, RT-PCR) PMID:9811459
- Wt1: (TS15, RNA in situ) PMID:11287187
- Bloc1s2: (TS19, western) PMID:27719760
- Htr1b (5-hydroxytryptamine (serotonin) receptor 1B): (TS17, RT-PCR) PMID:28031476
- Nfkb1: (TS17, RNA in situ) PMID:34995116
- Cxcl15: (TS17, RT-PCR) PMID:10714680; (TS19, RT-PCR) PMID:10714680
- Il1r2: (TS19, RT-PCR) PMID:18805969; (TS20, RT-PCR) PMID:18805969
- Bub1b: (TS16, RT-PCR) PMID:12433684; (TS18, RT-PCR) PMID:12433684; 1 more
- Ezh1: (TS17, RT-PCR) PMID:29342143
- Notch1: (TS15, western) PMID:17685488; (TS19, western) PMID:27719760; 1 more
- Hoxb4: (TS17, RT-PCR) PMID:20711984
- Sephs2 (selenophosphate synthetase 2): (TS19, northern) PMID:8986768
- Dvl1: (TS18, RT-PCR) PMID:12433684; (TS16, RT-PCR) PMID:12433684
- Rhox4b: (TS16, RT-PCR) PMID:14648851; (TS18, RT-PCR) PMID:14648851; 1 more
- Fasl: (TS17, RT-PCR) PMID:28031476
- Pecam1: (TS15, immunohistochemistry) PMID:39214082; (TS18, immunohistochemistry) PMID:27719760; 5 more
- Clk1: (TS17, RNA in situ) PMID:34995116
- Htr5b: (TS17, RT-PCR) PMID:28031476
- Tcf7: (TS20, RT-PCR) PMID:12433684; (TS16, RT-PCR) PMID:12433684; 1 more
- Ntmt1: (TS17, RNA in situ) PMID:34995116
- Eed (embryonic ectoderm development): (TS17, RT-PCR) PMID:29342143
- Cxcl12: (TS20, RNA in situ) PMID:10479460; (TS19, RT-PCR) PMID:18805969
- Hlf: (TS15, knock-in reporter) PMID:34589491; (TS17, knock-in reporter) PMID:34589491; 1 more
- Gata2: (TS19, RT-PCR) PMID:9811459
- Htr1a: (TS17, RT-PCR) PMID:28031476
- Bmper: (TS17, RNA in situ) PMID:12897139
- Lef1: (TS20, RT-PCR) PMID:12433684
- Wnt5b: (TS20, RT-PCR) PMID:12433684; (TS18, RT-PCR) PMID:12433684; 2 more
- Ccnd2: (TS17, RT-PCR) PMID:28031476
- Wnt3: (TS17, RT-PCR) PMID:18800919
- Epor: (TS17, RT-PCR) PMID:18800919; (TS19, RT-PCR) PMID:9811459
- Htr2a: (TS17, RT-PCR) PMID:28031476; (TS19, immunohistochemistry) PMID:28031476; 1 more
- Klf1: (TS17, RT-PCR) PMID:18800919
- Wnt3a: (TS17, RT-PCR) PMID:18800919
- Eng: (TS19, immunohistochemistry) PMID:22271899
- Htr5a: (TS17, immunohistochemistry) PMID:28031476; (TS19, immunohistochemistry) PMID:28031476; 1 more
- Mpdu1: (TS17, RNA in situ) PMID:34995116
- Havcr1: (TS18, RT-PCR) PMID:24316337
- Vav1: (TS19, RT-PCR) PMID:9811459
- Htr4: (TS17, RT-PCR) PMID:28031476
- Lclat1: (TS20, RT-PCR) PMID:17675553
- Htr6 (5-hydroxytryptamine (serotonin) receptor 6): (TS17, RT-PCR) PMID:28031476
- Csf1: (TS19, RT-PCR) PMID:9811459
- Ccnd1: (TS17, RT-PCR) PMID:28031476
- Runx1: (TS19, knock-in reporter) PMID:12049718; (TS17, RT-PCR) PMID:25290738; 14 more
- Cited4: (TS15, RNA in situ) PMID:12504852
- Meis1: (TS17, RT-PCR) PMID:20711984
- Timd4: (TS18, RT-PCR) PMID:24316337
- Kit: (TS17, immunohistochemistry) PMID:22558218; (TS17, immunohistochemistry) PMID:39214082; 2 more
- Irak4: (TS20, RT-PCR) PMID:18805969; (TS19, RT-PCR) PMID:18805969; 1 more
- Mpl: (TS17, RT-PCR) PMID:17634189; (TS20, RT-PCR) PMID:17634189; 1 more
- Ttll4: (TS17, RNA in situ) PMID:34995116
- Nkx2-2 (NK2 homeobox 2): (TS17, RT-PCR) PMID:28031476
- Hes1: (TS15, RT-PCR) PMID:14702043
- Sec31a: (TS17, RNA in situ) PMID:34995116
- Sod1: (TS16, RT-PCR) PMID:12433684; (TS18, RT-PCR) PMID:12433684; 1 more
- Il1r1: (TS19, RT-PCR) PMID:18805969; (TS20, RT-PCR) PMID:18805969
- Jag2: (TS15, RT-PCR) PMID:14702043
- Il18rap: (TS19, RT-PCR) PMID:18805969
- Lmx1b (LIM homeobox transcription factor 1 beta): (TS17, RT-PCR) PMID:28031476
- Tph2: (TS17, immunohistochemistry) PMID:28031476; (TS19, immunohistochemistry) PMID:28031476; 1 more
- Epo: (TS19, RT-PCR) PMID:9811459
- Thpo: (TS19, RT-PCR) PMID:17634189; (TS17, RT-PCR) PMID:17634189
- Il1b: (TS20, RT-PCR) PMID:18805969; (TS19, RT-PCR) PMID:18805969
- Tpm1: (TS15, knock-in reporter) PMID:39214082
- Tcf21: (TS15, RNA in situ) PMID:11287187
- Cdh5: (TS20, RT-PCR) PMID:25290738; (TS17, RT-PCR) PMID:25290738; 2 more
- Il1rap: (TS20, RT-PCR) PMID:18805969; (TS17, RT-PCR) PMID:18805969; 1 more
- Htr1f: (TS17, RT-PCR) PMID:28031476
- Tmpo: (TS17, RNA in situ) PMID:34995116
- Bcl2: (TS17, RT-PCR) PMID:20711984
- Rag1: (TS18, RT-PCR) PMID:9058795; (TS19, RT-PCR) PMID:9058795
- Cxcr4: (TS19, RT-PCR) PMID:18805969
- Dvl2: (TS18, RT-PCR) PMID:12433684; (TS20, RT-PCR) PMID:12433684; 1 more
- Dvl3: (TS20, RT-PCR) PMID:12433684; (TS16, RT-PCR) PMID:12433684; 1 more
- Osm: (TS19, RT-PCR) PMID:9462516
- Siae: (TS19, northern) PMID:8662838
- Ptch1: (TS17, RT-PCR) PMID:28031476
- Ddc (dopa decarboxylase): (TS17, immunohistochemistry) PMID:28031476; (TS19, immunohistochemistry) PMID:28031476
- Tnf: (TS19, RT-PCR) PMID:18805969
- Mapk3: (TS17, immunohistochemistry) PMID:28031476; (TS17, RT-PCR) PMID:28031476
- Fzd1: (TS17, RT-PCR) PMID:18800919
- Wnt6: (TS17, RT-PCR) PMID:18800919
- Hbb-b1 (hemoglobin, beta adult major chain): (TS17, RT-PCR) PMID:18800919; (TS20, RT-PCR) PMID:10529424
- Procr: (TS15, knock-in reporter) PMID:35587592
- Notch3: (TS15, RT-PCR) PMID:14702043
- Kitl: (TS19, RT-PCR) PMID:9811459
- Bcl2l11: (TS17, RT-PCR) PMID:28031476; (TS17, RT-PCR) PMID:20711984
- Fzd5: (TS17, RT-PCR) PMID:18800919
- Fzd3: (TS17, RT-PCR) PMID:18800919
- Vegfa: (TS14, RT-PCR) PMID:9846489; (TS17, RT-PCR) PMID:20711984
- Csf1r: (TS20, RT-PCR) PMID:10529424; (TS19, RT-PCR) PMID:9811459; 1 more
- Fzd10: (TS17, RT-PCR) PMID:18800919
- Mmp9: (TS19, RT-PCR) PMID:18805969
- Wnt16: (TS17, RT-PCR) PMID:18800919
- Tec: (TS19, RNA in situ) PMID:9419413; (TS14, RNA in situ) PMID:9419413; 1 more
- Zfpm1: (TS17, RT-PCR) PMID:18800919
- Tph1: (TS17, RT-PCR) PMID:28031476; (TS17, western) PMID:28031476; 2 more
- Ccne1: (TS17, RT-PCR) PMID:28031476
- Sh2b3: (TS19, RT-PCR) PMID:14612394
- Cbfb: (TS19, RT-PCR) PMID:9811459
- Htr2c: (TS17, RT-PCR) PMID:28031476

Structure: aorta-gonad-mesonephros
Identifier: EMAPA:38201
Parent terms: is a body region; part of mesenchyme derived from splanchnopleure
Child terms with annotated genes: dorsal aorta (373); mesonephros (908); urogenital ridge (196)
